# OXAZEPAM

Organism: Homo sapiens
Source: DGIdb

Targets (26):
- AR (androgen receptor): DTC
- CYP2C19 (cytochrome P450 family 2 subfamily C member 19): PharmGKB
- CYP3A4 (cytochrome P450 family 3 subfamily A member 4): PharmGKB
- GABRA1 (gamma-aminobutyric acid type A receptor subunit alpha1): positive modulator; ChEMBL, TEND, TdgClinicalTrial
- GABRA2 (gamma-aminobutyric acid type A receptor subunit alpha2): positive modulator; ChEMBL, TEND, TdgClinicalTrial
- GABRA3 (gamma-aminobutyric acid type A receptor subunit alpha3): positive modulator; ChEMBL, TEND, TdgClinicalTrial
- GABRA4 (gamma-aminobutyric acid type A receptor subunit alpha4): positive modulator; ChEMBL, TEND, TdgClinicalTrial
- GABRA5 (gamma-aminobutyric acid type A receptor subunit alpha5): positive modulator; ChEMBL, TEND, TdgClinicalTrial
- GABRA6 (gamma-aminobutyric acid type A receptor subunit alpha6): positive modulator; ChEMBL, TEND, TdgClinicalTrial
- GABRB1 (gamma-aminobutyric acid type A receptor subunit beta1): positive modulator; ChEMBL, TEND, TdgClinicalTrial
- GABRB2 (gamma-aminobutyric acid type A receptor subunit beta2): positive modulator; ChEMBL, TEND, TdgClinicalTrial
- GABRB3 (gamma-aminobutyric acid type A receptor subunit beta3): positive modulator; ChEMBL, TEND, TdgClinicalTrial
- GABRD (gamma-aminobutyric acid type A receptor subunit delta): positive modulator; ChEMBL, TEND, TdgClinicalTrial
- GABRE (gamma-aminobutyric acid type A receptor subunit epsilon): positive modulator; ChEMBL, TEND, TdgClinicalTrial
- GABRG1 (gamma-aminobutyric acid type A receptor subunit gamma1): positive modulator; ChEMBL, TEND, TdgClinicalTrial
- GABRG2 (gamma-aminobutyric acid type A receptor subunit gamma2): positive modulator; ChEMBL, TEND, TdgClinicalTrial
- GABRG3 (gamma-aminobutyric acid type A receptor subunit gamma3): positive modulator; ChEMBL, TEND, TdgClinicalTrial
- GABRP (gamma-aminobutyric acid type A receptor subunit pi): positive modulator; ChEMBL, TEND, TdgClinicalTrial
- GABRQ (gamma-aminobutyric acid type A receptor subunit theta): positive modulator; ChEMBL, TEND, TdgClinicalTrial
- GABRR1 (gamma-aminobutyric acid type A receptor subunit rho1): TEND, TdgClinicalTrial
- GABRR2 (gamma-aminobutyric acid type A receptor subunit rho2): TEND, TdgClinicalTrial
- GABRR3 (gamma-aminobutyric acid type A receptor subunit rho3): TEND, TdgClinicalTrial
- TSPO (translocator protein): TTD
- UGT1A9 (UDP glucuronosyltransferase family 1 member A9): PharmGKB
- UGT2B15 (UDP glucuronosyltransferase family 2 member B15): PharmGKB
- UGT2B7 (UDP glucuronosyltransferase family 2 member B7): PharmGKB
